# hypogonadotropic hypogonadism 7 with or without anosmia

Organism: Danio rerio
Source: Alliance of Genome Resources disease annotations
Evidence codes: IEA electronic annotation

A hypogonadotropic hypogonadism that has material basis in homozygous or compound heterozygous mutation in the GNRHR gene on chromosome 4q13, sometimes in association with mutation in another gene. No patients with anosmia have been reported.

Associated genes (8):
- nsmfb (NMDA receptor synaptonuclear signaling and neuronal migration factor b): implicated via orthology, IEA based on NSMF (Hsa)
- fgfr1a (fibroblast growth factor receptor 1a): implicated via orthology, IEA based on FGFR1 (Hsa)
- gnrhr4 (gonadotropin releasing hormone receptor 4): implicated via orthology, IEA based on Gnrhr (Mmu)
- gnrhr3 (gonadotropin releasing hormone receptor 3): implicated via orthology, IEA based on Gnrhr (Mmu)
- fgfr1b (fibroblast growth factor receptor 1b): implicated via orthology, IEA based on FGFR1 (Hsa)
- gnrhr1 (gonadotropin releasing hormone receptor 1): implicated via orthology, IEA based on Gnrhr (Mmu)
- nsmfa (NMDA receptor synaptonuclear signaling and neuronal migration factor a): implicated via orthology, IEA based on NSMF (Hsa)
- gnrhr2 (gonadotropin releasing hormone receptor 2): implicated via orthology, IEA based on GNRHR (Hsa), Gnrhr (Mmu)

Identifier: DOID:0090078
Synonyms: GNRHR-related condition; GNRHR-RELATED DISORDERS; HH7; idiopathic hypogonadotropic hypogonadism; IHH; ISOLATED CONGENITAL HYPOGONADOTROPIC HYPOGONADISM
Parent terms: is a autosomal recessive disease; is a hypogonadotropic hypogonadism
